RRAS2 (Homo sapiens): relations recorded in curated interaction databases

RRAS2 interacts with ACE2 (BioGRID) [PMID 36057605]; ACTB (IntAct/BioGRID) [PMID 26496610]; ACVR1 (BIND/BioGRID/HPRD) [PMID 15761153]; AFDN (BioGRID/HPRD) [PMID 11788587]; AGR2 (BioGRID) [PMID 30575818]; AHSG (HPRD) [PMID 11788587]; ANLN (BioGRID) [PMID 33961781]; ARAF (BIND/IntAct/BioGRID/HPRD) [PMID 12620389]; ARL1 (BioGRID) [PMID 35271311]; BAIAP2 (HPRD) [PMID 12384139]; BMPR1B (BIND/BioGRID/HPRD) [PMID 15761153]; CCDC8 (BioGRID) [PMID 24711643]; CCNF (BioGRID) [PMID 33729478]; CDC42 (BioGRID) [PMID 31871319]; CDK2 (BioGRID) [PMID 21319273]; CFTR (IntAct) [PMID 36012204]; CREB3 (BioGRID) [PMID 21988832]; DBN1 (IntAct/BioGRID) [PMID 26496610]; DUSP23 (BioGRID) [PMID 28675297]; ESR2 (BioGRID) [PMID 29509190]; ESYT2 (BioGRID) [PMID 35271311]; EXOC4 (BioGRID) [PMID 35271311]; FNTB (BioGRID/HPRD) [PMID 15451670, 26186194, 33961781]; FOXS1 (IntAct/BioGRID) [PMID 25609649]; GLI1 (BioGRID) [PMID 29449694].
RRAS2 interacts with HASPIN (IntAct/BioGRID) [PMID 32707033]; HCCS (BioGRID) [PMID 35271311]; HDAC6 (BioGRID) [PMID 35676659]; HDAC7 (IntAct/BioGRID) [PMID 32296183]; HRAS (IntAct) [PMID 11857081]; KIF14 (BioGRID) [PMID 31586073]; KIF23 (BioGRID) [PMID 31586073]; KRAS (IntAct/BioGRID) [PMID 15451670, 27684187]; LGALS4 (IntAct/BioGRID/HPRD) [PMID 16169070]; LGALS9 (BioGRID) [PMID 31995728]; LIMA1 (IntAct/BioGRID) [PMID 26496610]; LINC00632 (BioGRID) [PMID 36527092]; MARF1 (BioGRID) [PMID 35271311]; MECOM (BioGRID) [PMID 23858473]; MMGT1 (BioGRID) [PMID 27342126]; MUS81 (BioGRID) [PMID 33961781]; MYC (BioGRID) [PMID 29467282]; NANS (BioGRID) [PMID 35271311]; PADI3 (BioGRID) [PMID 33961781]; PAN2 (BioGRID) [PMID 23398456]; PAWR (IntAct/HPRD) [PMID 16169070]; PGGT1B (HPRD) [PMID 15451670]; PIK3R1 (IntAct/BioGRID/HPRD) [PMID 11850823, 23706742]; PLEKHA4 (BioGRID) [PMID 31091453]; PMAIP1 (BioGRID) [PMID 32913203].
RRAS2 interacts with PTPN1 (HPRD) [PMID 11788587]; RABAC1 (HPRD) [PMID 11335720]; RABGGTA (BioGRID) [PMID 33961781]; RABGGTB (BioGRID) [PMID 26186194, 33961781]; RAC1 (BioGRID) [PMID 31871319]; RAC2 (BioGRID) [PMID 31871319]; RAC3 (BioGRID) [PMID 31871319]; RAF1 (BIND/IntAct/BioGRID/HPRD) [PMID 10064593, 10557073, 10783161, 12620389]; RALGDS (BioGRID/HPRD) [PMID 11788587, 21988832]; RAP1GDS1 (IntAct/BioGRID) [PMID 32296183, 33961781]; RAPGEF1 (HPRD) [PMID 12384139]; RAPGEF3 (HPRD) [PMID 12384139]; RAPGEF4 (HPRD) [PMID 12384139]; RASGRF1 (HPRD) [PMID 12384139]; RASIP1 (HPRD) [PMID 15031288]; RASSF5 (HPRD) [PMID 11857081]; RGL1 (BioGRID) [PMID 33961781]; RGL3 (IntAct/BioGRID) [PMID 32296183]; RHOA (BioGRID) [PMID 31871319]; RHOB (BioGRID) [PMID 31871319]; RHOC (BioGRID) [PMID 31871319]; RHOF (BioGRID) [PMID 31871319]; RHOG (BioGRID) [PMID 31871319]; RHOH (BioGRID) [PMID 31871319]; RHOJ (BioGRID) [PMID 31871319].
RRAS2 interacts with RHOQ (BioGRID) [PMID 31871319]; RIN1 (IntAct/BioGRID/HPRD) [PMID 11788587, 19060904, 28514442, 31515488, 33961781]; RND1 (BioGRID) [PMID 31871319]; RND2 (BioGRID) [PMID 31871319]; RYBP (IntAct) [PMID 34316702]; SMAD3 (BIND/BioGRID/HPRD) [PMID 15761153]; SMAD4 (BIND/BioGRID/HPRD) [PMID 15761153]; SMURF2 (BIND/BioGRID/HPRD) [PMID 15761153]; SNCA (IntAct/BioGRID) [PMID 26496610]; SOD1 (IntAct) [PMID 26496610]; STAT3 (BioGRID) [PMID 29449694]; SYNPO (IntAct/BioGRID) [PMID 26496610]; TRAF2 (IntAct/BioGRID) [PMID 21988832]; TRAF3 (HPRD) [PMID 10557073]; TRAF7 (BioGRID) [PMID 34215617]; TRAPPC4 (BioGRID) [PMID 35271311]; TRIM28 (BioGRID) [PMID 29955894]; TRIM67 (BioGRID) [PMID 36215168]; TSNAX (IntAct/BioGRID) [PMID 26496610]; TUBB4B (IntAct/BioGRID) [PMID 20360068]; UBE2J1 (BioGRID) [PMID 35831314]; XRCC6 (IntAct/BioGRID/HPRD) [PMID 16169070]; YWHAB (BioGRID) [PMID 35271311]; YWHAE (BioGRID) [PMID 35271311]; YWHAG (BioGRID) [PMID 35271311].
RRAS2 interacts with YWHAH (BioGRID) [PMID 35271311]; YWHAQ (BioGRID) [PMID 35271311]; YWHAZ (BioGRID) [PMID 35271311]; ZBTB18 (IntAct) [PMID 35800763]; ZDHHC23 (BioGRID) [PMID 33961781]; ZDHHC5 (IntAct) [PMID 31402609].